Organism: Homo sapiens
Source: GTRD 20.06 (part 3 of 4)
Method: at least one ChIP-seq meta-cluster of the factor in the promoter, -1000 to +100 bp from the transcription start site

Bound genes, continued:
GOLT1A, GON4L, GOPC, GORAB, GORAB-AS1, GOSR1, GOT2, GPA33, GPALPP1, GPAM, GPANK1, GPAT4, GPATCH11, GPATCH2, GPATCH2L, GPATCH3, GPATCH4, GPATCH8, GPBP1, GPBP1L1, GPC5, GPD2, GPHN, GPI, GPN1,
GPN2, GPNMB, GPR135, GPR137, GPR139, GPR155, GPR157, GPR160, GPR176, GPR176-DT, GPR19, GPR199P, GPR35, GPR78, GPRC5A, GPX2, GPX7, GRAMD1B, GRAMD1C, GRAP2, GRB10, GRB2, GREB1, GRID1-AS2, GRIN2A,
GRIN3B, GRINA, GRIPAP1, GRK6, GRM7, GRWD1, GSAP, GSDME, GSK3A, GSK3B-DT, GSTA4, GSTA5, GSTCD, GSTM2, GSTM3, GSTO1, GSTO2, GTF2A1, GTF2B, GTF2F2, GTF2H1, GTF2H4, GTF2I, GTF2IP15, GTF3AP2,
GTF3C1, GTF3C3, GTPBP3, GTPBP4, GTPBP8, GTSE1, GTSE1-DT, GTSF1, GUCA1A, GUCY2D, GULP1, GUSB, GVQW3, GXYLT1, GYG1, GZMK, H1-2, H1-4, H2AC10P, H2AC12, H2AC14, H2AC25, H2AC4, H2AC6, H2AC7,
H2AX, H2BC12, H2BC14, H2BC15, H2BC26, H2BC3, H2BC4, H2BC5, H2BC8, H2BC9, H3-3B, H3C1, H3C10, H3C9P, H3P15, H3P19, H3P21, H4C11, H4C16, H4C2, H4C3, H4C5, H4C8, HABP2, HABP4,
HACD2, HACD3, HACE1, HADH, HAGH, HAS2, HASPIN, HAUS2, HAUS3, HAUS4, HAUS6, HAX1, HBE1, HBG2, HBP1, HBS1L, HCG20, HCLS1, HCP5, HDAC11, HDAC11-AS1, HDAC7, HDAC9, HDDC2, HDDC3,
HDGFL3, HDLBP, HEATR1, HEATR3, HEATR4, HEATR5A, HEATR5A-DT, HEATR5B, HEBP1, HEBP2, HECTD1, HECTD2, HECTD4, HECW1, HECW2, HELB, HELLS, HELQ, HEMK2, HENMT1, HERC3, HERC4, HERPUD1, HES1, HES2,
HESX1, HEXA, HEXA-AS1, HEXD, HEXIM1, HEXIM2-AS2, HGD, HGH1, HHAT, HHATL, HHATL-AS1, HHIPL2, HIBCH, HIF1A, HIF1AN, HIKESHI, HIKESHIP3, HINT1, HINT3, HIPK1, HIPK1-AS1, HIPK3, HIRA, HIST1H3B, HIST1H3C,
HIVEP1, HJURP, HLA-B, HLA-DMA, HLA-DMB, HLA-K, HLMR1, HM13, HMBOX1, HMG20A, HMGB1, HMGB1P34, HMGB1P50, HMGB2, HMGCL, HMGCR, HMGCS2, HMGN1, HMGN1P17, HMGN2, HMGN3-AS1, HMGN4, HMGN5, HMGXB3, HMGXB4,
HMMR, HNRNPA1, HNRNPA1P23, HNRNPA1P34, HNRNPA3, HNRNPAB, HNRNPC, HNRNPDL, HNRNPF, HNRNPH1, HNRNPL, HNRNPLL, HNRNPMP2, HNRNPR, HOMER1, HOMER2, HOPX, HORMAD1, HOTAIRM1, HOXA10-AS, HOXB-AS3, HOXB3, HOXB6, HOXB8, HOXD1,
HOXD8, HP1BP3, HPCAL1, HPGD, HPS3, HPS4, HPS5, HPSE2, HRH1, HRH4, HS2ST1, HSD11B1, HSD17B10, HSD17B11, HSD17B12, HSD17B2, HSD17B6, HSD17B7, HSD17B7P2, HSD52, HSDL2, HSP90AA1, HSP90AB1, HSP90B1, HSPA12A-AS1,
HSPA13, HSPA14, HSPA1A, HSPA1B, HSPA1L, HSPA2, HSPA2-AS1, HSPA5, HSPA5-DT, HSPA6, HSPA9, HSPB8, HSPBAP1, HSPG2, HSPH1, HTR1A, HTR1E, HTR7P1, HTT, HUS1, HUWE1, HYAL3, HYCC1, HYCC2, HYI,
HYI-AS1, HYMAI, HYOU1, HYPK, IAH1, IARS1, IARS2P1, IBTK, ICA1L, ICE2, ID3, IDH1, IDH3A, IDH3B, IDH3G, IDNK, IER2, IER3, IER5, IER5L, IFI16, IFI27, IFI6, IFIH1, IFIT3,
IFITM3, IFITM3P2, IFNA14, IFNAR2, IFNGR1, IFNLR1, IFRD1, IFRD2, IFT122, IFT140, IFT43, IFT46, IFT56, IFT70A, IFT74, IFT74-AS1, IFT80, IFT81, IGDCC3, IGF1, IGF1R, IGF2BP2, IGF2BP2-AS1, IGF2R, IGFBP5,
IGFBP7, IGFL4, IGHMBP2, IGHV1-2, IGHV1-46, IGHV4-55, IGHVII-22-1, IGHVII-60-1, IGHVIII-25-1, IGKV1-6, IGKV3OR22-2, IGLC4, IGLV2-18, IGLV3-10, IGLV3-32, IGLV6-57, IGLV7-43, IGSF9B, IHO1, IK, IKBKB, IKBKE, IL11, IL13, IL15,
IL18R1, IL19, IL1R1, IL1RAP, IL1RN, IL20RB, IL23A, IL24, IL31RA, IL33R, IL4R, IL6, IL6ST, IL6ST-DT, ILDR1, ILF2, ILF3, ILK, ILRUN, IMPA1, IMPACT, IMPDH1, IMPDH2, IMPG1, INAVA,
ING1, ING2, ING2-DT, ING3, INO80D, INPP4A, INPP4B, INPP5A, INPP5B, INSIG2, INSL6, INSR, INSYN2B, INTS1, INTS10, INTS12, INTS2, INTS4, INTS5, INTS6, INTS6-AS1, INTS6L, INTS6L-AS1, INTS7, INTS8,
INTU, IPO11, IPO13, IPO4, IPO5, IPO9-AS1, IQCF3, IQCH-AS1, IQCK, IQGAP1, IQUB, IRAG1, IRAG1-AS1, IRAG2, IRF2BP2, IRF7, IRS1, IRS2, ISCA2, ISLR2, IST1, ITFG2-AS1, ITGA3, ITGA4, ITGA5,
ITGA7, ITGA9, ITGAE, ITGAL, ITGAM, ITGAV, ITGB1, ITGB1-DT, ITGB1BP1, ITGB3BP, ITGB5, ITGBL1, ITIH2, ITPR1, ITPRID2, ITSN1, JADE2, JAKMIP1, JAKMIP2, JAM3, JAML, JARID2, JARID2-AS1, JCHAIN, JKAMP,
JMJD1C, JMJD1C-AS1, JMJD4, JPH4, JPT1, JPX, JRK, JRKL, JSRP1, JUNB, JUND, KALRN, KANK1, KANSL1, KANSL1-AS1, KANSL1L, KARS1, KASH5, KAT2B, KAT6A, KAT6B, KAT7, KAT8, KATNBL1, KBTBD11,
KBTBD11-AS1, KBTBD2, KBTBD3, KBTBD4, KBTBD8, KCMF1, KCNA7, KCNAB1, KCNB1, KCNG1, KCNH6, KCNIP2, KCNIP3, KCNIP4, KCNJ15, KCNJ9, KCNK1, KCNMA1, KCNMB3, KCNN2, KCNN4, KCNQ2, KCTD16, KCTD20, KCTD3,
KCTD9, KDM1A, KDM2A, KDM3A, KDM3B, KDM4B, KDM4D, KDM5A, KDM5B, KDM5C, KDM5D, KDM7A, KDM7A-DT, KGD4, KHDC4, KHDRBS3, KIAA0319L, KIAA0513, KIAA0586, KIAA0825, KIAA1328, KIAA1586, KIAA1614, KIAA2013P1, KICS2,
KIF11, KIF18A, KIF18B, KIF1B, KIF20A, KIF21A, KIF22, KIF25, KIF26B, KIF2A, KIF3A, KIF3B, KIF3C, KIF4A, KIF5B, KIF5C, KIF6, KIFBP, KIFC3, KLC3, KLF15, KLF4, KLF6, KLHDC1, KLHDC10,
KLHDC4, KLHL2, KLHL20, KLHL27, KLHL3, KLHL31, KLHL32, KLHL4, KLHL5, KLHL6, KLK4, KLRC1, KLRG1, KLRK1, KMT2E, KMT5B, KNL1, KNTC1, KPNA1, KPNA2, KPNA4, KPNA7, KPNB1, KPNB1-DT, KPTN,
KRABD1, KRABD2, KRAS, KRIT1, KRR1, KRT14, KRT15, KRT16, KRT18P3, KRT18P62, KRT18P9, KRT19P1, KRT20, KRT3, KRT33B, KRT42P, KRT5, KRT7, KRT86, KRT8P28, KRTAP15-1, KRTAP2-4, KRTAP29-1, KRTAP4-11, KRTAP4-16,
KRTAP4-8, KRTCAP2, KTI12, KTN1-AS1, KYAT3, L3MBTL3, L3MBTL4-AS1, LACTB, LACTB2, LACTB2-AS1, LAIR1, LAIR2, LAMA1, LAMA2, LAMB1, LAMB2, LAMB3, LAMB4, LAMC1, LAMP2, LAMTOR3, LAMTOR5, LAMTOR5-AS1, LAP3, LARP1B,
LARP4, LARP7, LARS1, LARS2, LAS1L, LATS1, LATS2, LBH, LBR, LCA5, LCAT, LCDR, LCE2B, LCEP1, LCLAT1, LCMT1, LCP2, LDAF1, LDAH, LDHB, LDLR, LDLRAD2, LDLRAD4-AS1, LEAP2, LEF1,
LELP1, LEMD2, LENG8, LENG8-AS1, LEO1, LEPR, LEPROT, LETM2, LGALS1, LGALS3, LGALS7B, LGALS8, LGALS8-AS1, LGALS9, LGI1, LGR4, LHFPL3-AS1, LHFPL6, LHPP, LIG3, LIG4, LILRA5, LIMA1, LIMCH1, LIMK1,
LIMS1, LIMS2, LIN28B, LIN54, LIN7C, LINC-PINT, LINC00174, LINC00189, LINC00244, LINC00327, LINC00339, LINC00343, LINC00408, LINC00427, LINC00466, LINC00467, LINC00520, LINC00536, LINC00540, LINC00563, LINC00578, LINC00601, LINC00652, LINC00687, LINC00690,
LINC00706, LINC00710, LINC00839, LINC00853, LINC00856, LINC00886, LINC00926, LINC00958, LINC00964, LINC00989, LINC00996, LINC01010, LINC01020, LINC01029, LINC01091, LINC01095, LINC01116, LINC01117, LINC01139, LINC01142, LINC01198, LINC01204, LINC01206, LINC01227, LINC01231,
LINC01235, LINC01247, LINC01275, LINC01276, LINC01307, LINC01331, LINC01347, LINC01359, LINC01364, LINC01399, LINC01471, LINC01482, LINC01500, LINC01502, LINC01506, LINC01538, LINC01586, LINC01606, LINC01607, LINC01623, LINC01635, LINC01641, LINC01697, LINC01709, LINC01732,
LINC01748, LINC01779, LINC01797, LINC01893, LINC01902, LINC01914, LINC01962, LINC01968, LINC01970, LINC01972, LINC02010, LINC02024, LINC02029, LINC02044, LINC02067, LINC02082, LINC02102, LINC02112, LINC02133, LINC02191, LINC02226, LINC02241, LINC02284, LINC02310, LINC02347,
LINC02372, LINC02391, LINC02395, LINC02408, LINC02454, LINC02475, LINC02504, LINC02506, LINC02525, LINC02530, LINC02532, LINC02554, LINC02561, LINC02583, LINC02603, LINC02609, LINC02614, LINC02615, LINC02639, LINC02662, LINC02679, LINC02709, LINC02728, LINC02749, LINC02753,
LINC02754, LINC02762, LINC02763, LINC02764, LINC02772, LINC02817, LINC02824, LINC02828, LINC02833, LINC02851, LINC02868, LINC02870, LINC02898, LINC02901, LINC02930, LINC02953, LINC02985, LINC03009, LINC03013, LINC03014, LINC03016, LINC03051, LINC03065, LINC03100, LINC03102,
LINS1, LIPA, LIPC-AS1, LIPT1, LITAF, LIX1L, LMAN2, LMBR1L, LMF2, LMLN, LMNB2, LMNTD2, LMO4, LMOD3, LNC-LBCS, LNC-RHL1, LNCATV, LNP1, LNPEP, LNX1-AS1, LOC100128052, LOC100128906, LOC100129434, LOC100129456, LOC100129607,
LOC100129734, LOC100130357, LOC100130602, LOC100130881, LOC100132669, LOC100133137, LOC100133225, LOC100133316, LOC100288510, LOC100288637, LOC100288763, LOC100288803, LOC100418888, LOC100419506, LOC100419685, LOC100419712, LOC100419774, LOC100419928, LOC100420127, LOC100420347, LOC100420540, LOC100420765, LOC100420864, LOC100420990, LOC100422225,
LOC100422453, LOC100506224, LOC100506235, LOC100506551, LOC100507250, LOC100533643, LOC100533667, LOC100533677, LOC101927040, LOC101927259, LOC101927557, LOC101927661, LOC101927687, LOC101927702, LOC101928516, LOC101928557, LOC101928733, LOC101928782, LOC101928844, LOC101928924, LOC101929297, LOC101929305, LOC101929408, LOC101929470, LOC101929488,
LOC101929566, LOC101930276, LOC102724019, LOC105369167, LOC105370024, LOC105370047, LOC105370061, LOC105370185, LOC105370489, LOC105370670, LOC105370802, LOC105371574, LOC105371887, LOC105371956, LOC105371993, LOC105372155, LOC105372253, LOC105372441, LOC105372480, LOC105372725, LOC105372753, LOC105372988, LOC105373888, LOC105374780, LOC105374971,
LOC105374974, LOC105375635, LOC105376892, LOC105377797, LOC105377858, LOC105379230, LOC105379327, LOC105379388, LOC105379829, LOC107984195, LOC107984761, LOC107985579, LOC107986448, LOC124900192, LOC124900193, LOC124900202, LOC124900295, LOC124900351, LOC124900353, LOC124900370, LOC124900379, LOC124900419, LOC124900469, LOC124900524, LOC124900527,
LOC124900536, LOC124900540, LOC124900564, LOC124900637, LOC124900887, LOC124901189, LOC124901405, LOC124902453, LOC124902573, LOC124902752, LOC124902769, LOC124902847, LOC124902940, LOC124903026, LOC124903031, LOC124903037, LOC124903092, LOC124903372, LOC124903436, LOC124904154, LOC124904382, LOC124904441, LOC124904544, LOC124904613, LOC124904631,
LOC124904634, LOC124904695, LOC124905594, LOC124905716, LOC124906209, LOC124906347, LOC124906377, LOC124906685, LOC124907725, LOC124909425, LOC127814295, LOC283299, LOC284788, LOC390251, LOC391741, LOC391768, LOC403312, LOC441887, LOC442225, LOC643307, LOC646012, LOC730098, LOC732229, LONP2, LOX,
LOXHD1, LOXL2, LPCAT2, LPP, LRCH3, LRFN3, LRIG2, LRIG2-DT, LRIG3, LRIG3-DT, LRMDA, LRP1, LRP10, LRP11, LRP12, LRP2, LRP2BP, LRP4-AS1, LRP6, LRPPRC, LRR1, LRRC1, LRRC19, LRRC20, LRRC28,
LRRC32, LRRC34, LRRC37A5P, LRRC37A6P, LRRC37B, LRRC40, LRRC41, LRRC49, LRRC57, LRRC59, LRRC7, LRRC7-AS1, LRRC71, LRRC75A, LRRC8B, LRRC8D, LRRCC1, LRRFIP1, LRRFIP2, LRRIQ3, LRRIQ4, LRRK1, LRRN3, LRRN4CL, LRSAM1,
LSAMP, LSG1, LSM10, LSM11, LSM5, LSP1P1, LSP1P4, LSS, LTA4H, LTAP1, LTBP1, LTBR, LTK, LTN1, LUARIS, LUC7L3, LUCAT1, LURAP1L, LUZP1, LUZP2, LVRN, LY75, LY75-CD302, LY86-AS1, LY9,
LYPD6B, LYPD8, LYPLAL1, LYPLAL1-DT, LYRM4, LYRM7, LYRM9, LYSMD4, LYVE1, LYZL4, LYZL6, LZIC, LZTFL1, LZTR1, M1AP, M6PR, MAB21L3, MACF1, MACROD2-IT1, MAD1L1, MAF1, MAFF, MAFK, MAGEA12, MAGI2,
MAGOHB, MAHAC, MAIP1, MAK, MAK16, MALAT1, MALT1, MAML1, MAML2, MAN1A1, MAN1B1, MAN2C1, MANBA, MANBAL, MANF, MANSC1, MAOA, MAP1LC3B, MAP2, MAP2K5, MAP3K13, MAP3K2, MAP3K21, MAP3K3, MAP3K6,
MAP3K7, MAP3K7CL, MAP4, MAP4K3, MAP4K3-DT, MAP6, MAP7, MAP9, MAPK10, MAPK11, MAPK12, MAPK13, MAPK1IP1L, MAPK4, MAPK6, MAPK6-DT, MAPT, MARCHF7, MARCHF9, MARCKSL1, MARF1, MARK2P12, MARK3, MARK4, MARS1,
MASP1, MAST2, MAST4, MASTL, MAT2A, MATCAP2, MATN1, MATN2, MATR3, MAU2, MAZ, MBD1, MBD2, MBD3, MBD4, MBD5, MBD6, MBIP, MBNL1, MBNL1-AS1, MBNL2, MBNL3, MBOAT2, MBP, MBTD1,
MBTPS2, MCAM, MCAT, MCC, MCCC1, MCEE, MCF2L2, MCFD2, MCHR1, MCL1, MCM3, MCM3AP, MCM4, MCM8, MCM8-AS1, MCM9, MCMBP, MCMDC2, MCOLN2, MCOLN3, MCRIP1, MCTP1, MCTP2, MCTS2, MCU,
MCUR1, MDFIC, MDM2, MDM4, MDN1, ME2, MEAF6, MECOM, MECR, MED1, MED12L, MED13, MED13L, MED15, MED17, MED18, MED20, MED22, MED23, MED24, MED30, MED31, MED4, MED6, MEF2C,
MEG3, MEGF10, MEGF9, MEI1, MEIOC, MEIS1, MELK, MEMO1, MESD, MESP1, MEST, MET, METAP1, METAP2, Metazoa_SRP, METTL14, METTL14-DT, METTL15, METTL18, METTL21AP1, METTL25, METTL2A, METTL2B, METTL5, METTL5P1,
METTL5P4, METTL6, METTL8, METTL9, MFF, MFF-DT, MFGE8, MFHAS1, MFN1, MFSD1, MFSD11, MGA, MGAT4C, MGAT5B, MGLL, MGRN1, MGST1, MGST3, MHENCR, MIA2, MIA2-AS1, MIA3, MIB1, MICA, MICAL1,
MICAL2, MICALL1, MICU2, MIDEAS, MIGA1, MIMS1, MINCR, MINDY3, MIPEPP3, MIPOL1, MIR100HG, MIR103A2, MIR103B2, MIR107, MIR1185-1, MIR1185-2, MIR1208, MIR1258, MIR1265, MIR1273C, MIR1285-1, MIR1291, MIR1302-5, MIR1305, MIR133B,
MIR1538, MIR181A2HG, MIR186, MIR187, MIR191, MIR193BHG, MIR199B, MIR2113HG, MIR22HG, MIR31, MIR3143, MIR3154, MIR3155B, MIR3181, MIR3188, MIR3189, MIR320A, MIR323B, MIR331, MIR3611, MIR3613, MIR3665, MIR3679, MIR3680-1, MIR3681HG,
MIR376A1, MIR376A2, MIR376B, MIR378D2HG, MIR378F, MIR3910-1, MIR3928, MIR3929, MIR3936, MIR3936HG, MIR4319, MIR4425, MIR4427, MIR4443, MIR4450, MIR4457, MIR4458HG, MIR4470, MIR449C, MIR4519, MIR4520-2, MIR4527HG, MIR454, MIR4638, MIR4646,
MIR4659B, MIR4699, MIR4716, MIR4727, MIR4733, MIR4743, MIR4769, MIR4782, MIR4795, MIR4797, MIR485, MIR487B, MIR5087, MIR5091, MIR5188, MIR520B, MIR520E, MIR539, MIR544B, MIR548AT, MIR548AW, MIR548D1, MIR548G, MIR548XHG, MIR553,
MIR5588, MIR5683, MIR5689, MIR5704, MIR584, MIR588, MIR6078, MIR6088, MIR6090, MIR648, MIR654, MIR668, MIR670, MIR6763, MIR6781, MIR6788, MIR6792, MIR6828, MIR6829, MIR6876, MIR7-2, MIR7-3, MIR7-3HG, MIR7159, MIR7161,
MIR762HG, MIR7849, MIR7851, MIR874, MIR887, MIR889, MIR99AHG, MIRLET7G, MIS18BP1, MISFA, MITD1, MITF, MIX23, MKLN1, MKNK1, MKRN2, MKRN2OS, MKRN3, MKS1, MLC1, MLEC, MLF1, MLF1-DT, MLH1, MLH3,
MLLT10, MMACHC, MMP1, MMP12P1, MMP14, MMP20, MMP24OS, MMS22L, MNAT1, MNS1, MOB1A, MOB1B, MOB3B, MOB4, MOCOS, MOCS2, MOCS2-DT, MOGS, MOK, MON1B, MON2, MORF4L1, MOSMO, MOV10L1, MOXD1,
MOXD2P, MPDU1, MPDU1-AS1, MPHOSPH10, MPHOSPH10P1, MPHOSPH9, MPLKIP, MPP7, MPST, MPZ, MPZL2, MRE11, MRFAP1L1, MRLN, MRM2, MROH7, MROH8, MRPL1, MRPL13, MRPL15, MRPL18, MRPL20, MRPL21, MRPL22, MRPL24,
MRPL27, MRPL3, MRPL30, MRPL32, MRPL33, MRPL35, MRPL39, MRPL40, MRPL40P1, MRPL42P6, MRPL44, MRPL47, MRPL48, MRPL50, MRPL51, MRPL52, MRPL55, MRPL57, MRPL58, MRPL9, MRPS10, MRPS11, MRPS14, MRPS15, MRPS16,
MRPS18B, MRPS18C, MRPS21, MRPS21P7, MRPS24, MRPS25, MRPS27, MRPS28, MRPS30, MRPS30-DT, MRPS31, MRPS31P5, MRPS33, MRPS7, MRPS9, MRRF, MRS2, MRS2P1, MRTFB, MS4A6E, MSANTD3, MSC-AS1, MSI2, MSI2-AS1, MSL2,
MSL3, MSRB2, MSTO1, MSX1, MT1X, MT2A, MTAP, MTATP6P13, MTATP6P26, MTBP, MTCH2, MTCO3P21, MTCP1, MTDH, MTERF1, MTERF2, MTERF4, MTF2, MTG2, MTHFD1, MTHFD1L, MTHFD2, MTHFD2L, MTHFS, MTIF2,
MTIF3, MTLN, MTMR11, MTMR4, MTMR7, MTMR9, MTND1P8, MTND2P8, MTND5P31, MTND6P4, MTO1, MTOR, MTPAP, MTPN, MTR, MTRES1, MTRF1, MTRFR, MTRR, MTSS1, MTUS1, MTUS2, MTX2, MTX3, MUC12-AS1,
MUSK, MVB12A, MXI1, MXRA8, MYADM, MYBBP1A, MYBL2, MYBPC1, MYCBP, MYCBP2, MYEF2, MYG1, MYH13, MYH14, MYH9, MYL12A, MYL4, MYL5, MYLK, MYLK3, MYO10, MYO16, MYO18A, MYO1C, MYO1F,
MYO3B, MYO3B-AS1, MYO5A, MYO5B, MYO9A, MYO9A-AS1, MYO9B, MYOF, MYOM1, MYRF, MYT1L, N4BP1, N4BP3, NAA11, NAA25, NAA35, NAA50, NAA80, NABP1, NABP2, NACA, NACAD, NAE1, NAF1, NAGPA,
NAIF1, NALCN, NAMPT, NAMPT-AS1, NANOGP6, NAP1L4, NAPEPLD, NARS1, NARS2, NAT10, NAV1, NAV2, NAV3, NAXEP2, NBAS, NBDY, NBEAP2, NBN, NBPF1, NBPF17P, NBPF19, NBR2, NCALD, NCAM1, NCAM1-AS2,
NCAPD2, NCAPD3, NCAPG, NCAPH, NCAPH2, NCEH1, NCK1, NCKAP1, NCKAP5L, NCOA2, NCOA5, NCOA5LP, NCOA6, NCOA7, NCOR1, NCOR2, NCSTN, NDE1, NDEL1, NDFIP1, NDFIP2, NDFIP2-AS1, NDNF, NDRG1, NDRG3,
NDUFA10, NDUFA11, NDUFA12, NDUFA2, NDUFA3P2, NDUFA5, NDUFA6-DT, NDUFA7, NDUFA9, NDUFAB1, NDUFAF1, NDUFAF2, NDUFAF3, NDUFAF4, NDUFAF5, NDUFAF6, NDUFAF7, NDUFB10, NDUFB2P1, NDUFB3, NDUFB4, NDUFB5, NDUFB6, NDUFB8, NDUFB9,
NDUFC1, NDUFC2, NDUFC2-KCTD14, NDUFS2, NDUFS3, NDUFS4, NDUFS6P1, NDUFV2, NEAT1, NEB, NEBL, NECAB3, NECTIN2, NEDD1, NEDD4, NEDD4L, NEDD9, NEK1, NEK10, NEK11, NEK2, NEK2-DT, NEK3, NEK4, NEK8,
NEK9, NELFA, NEMF, NENFP3, NEO1, NEPRO-AS1, NET1, NETO2, NEURL2, NEURL4, NF1, NFASC, NFAT5, NFATC1, NFATC4, NFE2L1, NFE2L2, NFE2L3, NFIA, NFIB, NFIC, NFKBIA, NFKBIL1, NFKBIZ, NFRKB,
NFS1, NFX1, NFXL1, NFYB, NGLY1, NHSL1, NIBAN1, NICOL1, NID2, NIFKP2, NIN, NINJ1, NINJ2, NIP7, NIPBL, NIPSNAP3A, NKAIN1, NKAP, NKAPD1, NKAPL, NKAPP1, NKD1, NKIRAS1, NKIRAS2, NKRF,
NKTR, NLGN1, NLN, NLRP1, NLRP10, NLRP3, NLRX1, NME1, NME1-NME2, NME6, NME7, NME9, NMI, NMNAT1, NMRAL1, NMRK1, NMS, NMT1, NNMT, NOAZFP, NOB1, NOD2, NOL10, NOL11, NOL12,
NOL4L, NOM1, NONO, NOP10, NOP53, NOP58, NOPCHAP1, NORAD, NOSIP, NOTCH2P1, NOX3, NOX5, NOXA1, NOXRED1, NPAS2, NPAS3, NPAT, NPC1, NPC2, NPEPPS, NPFFR2, NPHP3, NPHP3-AS1, NPHS1, NPM1,
NPM2, NPR1, NPTN, NQO1, NQO1-DT, NR1H2, NR1H3, NR1H4, NR2C1, NR2C2, NR2E1, NR2E3, NR2F1, NR2F2, NR3C1, NR4A3, NR5A2, NRBF2, NRBP1, NRDC, NRDE2, NREP, NRIP1, NRIP3, NRIP3-DT,
NRM, NRP1, NRP2, NRXN1, NRXN1-DT, NRXN2, NSA2, NSD2, NSG2, NSL1, NSMAF, NSMCE1, NSMCE1-DT, NSMCE2, NSMCE3, NSMCE4A, NSMF, NSRP1, NSUN2, NSUN4, NSUN6, NSUN7, NT5C1A, NT5C2, NT5C3A,
NT5DC3, NTAN1, NTM, NTMT1, NTN4, NTPCR, NTRAS, NTRK3, NUAK1, NUB1, NUBP1, NUBPL, NUCB2, NUCKS1, NUCLEOLIN, NUDC, NUDCD2, NUDCD3, NUDT1, NUDT19P4, NUDT19P5, NUDT4, NUDT9, NUF2, NUFIP2,
NUMA1, NUP107, NUP133, NUP153, NUP155, NUP188, NUP205, NUP214, NUP35, NUP54, NUP58, NUP85, NUP88, NUP98, NUS1, NUTM1, NXF1, NXPE4, NXPH1, OAS1, OAS2, OAT, OAZ1, OAZ3, OCIAD1,
ODAD2, ODAD3, ODAPH, ODC1, ODF2L, ODR4, OFD1, OGA, OGDH, OGFOD1, OGFOD3, OGT, OIP5-AS1, OLFM3, OLFML2B, OLFML3, OLMALINC, OLR1, OMA1, OOSP4B, OPA1, OPRK1, OPTN, OR10D5P, OR13C8,
OR13J1, OR1J4, OR2B2, OR2G3, OR4D1, OR4G11P, OR4K1, OR4N2, OR4X7P, OR51B5, OR5AC1, OR5T1, OR6C75, OR7E110P, OR7E122P, OR7E130P, OR7E159P, OR7E163P, OR7E29P, OR7E47P, OR8A1, OR9G1, OR9G3P, ORAI2, ORC1,
ORC2, ORC3, ORC5, ORMDL1, OSBP, OSBP2, OSBPL1A, OSBPL8, OSBPL9, OSCP1, OSGEPL1, OSGEPL1-AS1, OSGIN1, OSGIN2, OSR2, OSTC, OSTF1, OSTM1, OSTM1-AS1, OTOA, OTOG, OTUD4, OTUD7B, OTULIN, OVOS2P,
OXLD1, OXSM, P3H1, P3H2, P3H3, P4HA2, P4HA2-AS1, PABIR3, PABPC1, PABPC4, PACRG-AS1, PACRGL, PACSIN2, PAFAH1B1, PAFAH1B2, PAFAH2, PAG1, PAH, PAICS, PAIP2, PAK1, PAK1IP1, PAK2, PAK5, PALB2,
PALLD, PALS2, PAMR1, PAN2, PANK3, PAOX, PAPLN, PAPOLA, PAPOLG, PAPPA, PAPSS1, PARAIL, PARGP1, PARK7, PARM1-AS1, PARN, PARP10, PARP2, PARP4, PARP6, PARP8, PARVB, PASD1, PATL1, PATL1-DT,
PATL2, PATZ1, PAWR, PAX6, PAX8-AS1, PAXBP1, PBDC1, PBRM1, PBX1, PBX3, PBXIP1, PCBP1-AS1, PCBP2, PCBP2P3, PCCB, PCDHB16, PCDHB17P, PCDHGA10, PCDHGA5, PCED1B, PCF11, PCGF3, PCGF5, PCIF1, PCLAF,
PCLO, PCM1, PCNP, PCNX1, PCNX2, PCNX4, PCNX4-DT, PCOLCE2, PCSK1, PCSK6, PCSK6-AS1, PCTP, PCYOX1, PCYT1A, PDCD10, PDCD2, PDCD2L, PDCD2P1, PDCD4, PDCD6IP, PDCD7, PDCL2, PDE1C, PDE4D, PDE6D,
PDE7A, PDE7B, PDE9A-AS1, PDGFA, PDGFC, PDIA3, PDIA4, PDK1, PDLIM1, PDLIM3, PDP1, PDP2, PDS5A, PDSS1, PDXDC1, PDXDC2P-NPIPB14P, PDZD11, PDZRN3, PEAK1, PEG10, PELI2, PER3, PEX1, PEX12, PEX14,
PEX19, PEX26, PEX3, PEX5, PF4V1, PFAS, PFDN1, PFDN4, PFKFB2, PFKFB4, PFKM, PFN2, PFN4, PGAM1, PGAM1P1, PGAP1, PGAP3, PGAP4, PGBD2, PGBD3P4, PGBD5, PGCKA1, PGGT1B, PGLYRP1, PGLYRP3,
PGM3, PGR, PGRMC2, PHACTR1, PHACTR2, PHACTR4, PHAF1, PHAX, PHB1, PHC1, PHC3, PHF1, PHF14, PHF20, PHF21A, PHF5A, PHF7, PHGDH, PHIP, PHKG2, PHLDA1, PHLDA1-AS1, PHLDB2, PHLPP1, PHLPP2,
PHRF1, PHYH, PHYKPL, PI4K2A, PI4K2B, PIANP, PIAS1, PIAS2, PIAS3, PIBF1, PICALM, PICART1, PIEZO1, PIEZO1P1, PIEZO2, PIGB, PIGBOS1, PIGC, PIGF, PIGK, PIGL, PIGPP4, PIGR, PIGT, PIGV,
PIH1D2, PIK3AP1, PIK3CB, PIK3R3, PIK3R4, PIKFYVE, PINK1, PIP4K2A, PIP5K1A, PIR, PISD, PITPNB, PITPNC1, PITPNM1, PITRM1, PIWIL3, PIWIL4, PJA2, PKD1L1, PKD1L2, PKD1L3, PKDREJ, PKIA-AS1, PKIB, PKIG,
PKM, PKMP3, PKN2, PKP2, PKP3, PKP4, PLA2G12A, PLA2G4C, PLAA, PLAC9P1, PLAG1, PLAGL1, PLAT, PLAUR, PLCB2, PLCB4, PLCD1, PLCD4, PLCE1-AS2, PLCL2, PLD5, PLEK2, PLEKHA2, PLEKHA7, PLEKHA8,
PLEKHA8P1, PLEKHB2, PLEKHF2, PLEKHG1, PLEKHG3, PLEKHG5, PLEKHH2, PLEKHM1, PLEKHM1P1, PLEKHM3, PLG, PLIN2, PLK2, PLK4, PLLP, PLOD2, PLPBP, PLPP3, PLPP6, PLPPR5, PLS1, PLSCR1, PLSCR4, PLXNA4, PM20D2,
PMAIP1, PMFBP1, PML, PMPCB, PMS1, PNISR, PNLIPRP1, PNO1, PNP, PNPLA8, PNPT1, PNRC1, PNRC1-DT, PNRC2, PODN, POFUT2, POFUT3, POGLUT1, POGZ, POLA2, POLD3, POLD4, POLDIP2, POLDIP3, POLE,
POLG2, POLH, POLI, POLK, POLN, POLQ, POLR1C, POLR1F, POLR1H, POLR1HASP, POLR2B, POLR2C, POLR2F, POLR2J2, POLR2J2-UPK3BL1, POLR2J4, POLR2K, POLR2M, POLR3A, POLR3C, POLR3D, POLR3DP1, POLR3E, POLR3F, POLR3GL,
POLRMT, POM121, POM121C, POMP, POMT2, PON2, POP1, POP5, POPDC3, POR, POTEA, POU2F1, POU2F2, POU6F2, PPA1, PPEF2, PPFIA2-AS2, PPFIBP1, PPFIBP2, PPHLN1, PPIAP36, PPIAP52, PPIAP76, PPIB, PPIG,
PPIH, PPIL1, PPIP5K2, PPM1A, PPM1B, PPM1G, PPM1K, PPME1, PPP1CA, PPP1CB, PPP1CC, PPP1R10, PPP1R10P1, PPP1R11, PPP1R12B, PPP1R12C, PPP1R15A, PPP1R1C, PPP1R21, PPP1R26, PPP1R36, PPP1R3E, PPP1R3F, PPP1R42, PPP1R8,
PPP1R9A, PPP2CB, PPP2R1B, PPP2R2A, PPP2R2B, PPP2R5C, PPP2R5CP, PPP2R5E, PPP3CA, PPP3CA-DT, PPP3CC, PPP3R1, PPP4C, PPP4R1, PPP4R2, PPP4R3A, PPP4R3B, PPP4R3B-DT, PPP6R1, PPRC1, PPT1, PPTC7, PPWD1, PRAMEF20, PRANCR,
PRC1, PRDM1, PRDM10, PRDM2, PRDM4, PRDM6, PRDX1, PRDX3, PRDX6, PRELID2, PRELID3BP4, PRELID3BP5, PREPL, PRH1, PRICKLE1, PRICKLE2, PRICKLE2-AS3, PRIM2, PRKACB, PRKAG1, PRKAG2, PRKAR2A, PRKAR2A-AS1, PRKCB, PRKCE,
PRKCH, PRKCH-AS2, PRKCI, PRKCSH, PRKD3, PRKD3-DT, PRKDC, PRLHR, PRLR, PRM2, PRMT3, PRMT9, PRNP, PROK1, PRP4K, PRPF18, PRPF19, PRPF38A, PRPF39-DT, PRPF4, PRPF40B, PRPSAP1, PRPSAP2, PRR13, PRR16,
PRR27, PRR3, PRR30, PRR5L, PRRC2B, PRSS16, PRSS22, PRSS30P, PRSS37, PRSS54, PRSS57, PRXL2A, PSAP, PSCA, PSD3, PSEN1, PSG1, PSG6, PSMA1, PSMA2, PSMA3, PSMA8, PSMB1, PSMB3, PSMB3P2,
PSMB5, PSMB6, PSMC1, PSMC2, PSMC2P1, PSMC6, PSMD1, PSMD11, PSMD12, PSMD12P1, PSMD13, PSMD14, PSMD14-DT, PSMD2, PSMD4, PSMD8, PSME2, PSME2P5, PSME3, PSME3IP1, PSME4, PSMF1, PSMG2, PSMG3, PSMG3-AS1,
PSMG4, PSPC1, PTAR1, PTBP1, PTBP3, PTCD2, PTCD3, PTDSS2, PTGER1, PTGER4, PTGFRN, PTGR2, PTK2B, PTMA, PTP4A1, PTPA, PTPDC1, PTPMT1, PTPN12, PTPN21, PTPN22, PTPN9, PTPRA, PTPRD, PTPRG-AS1,
PTPRH, PTPRK, PTPRM, PTPRS, PTPRU, PTRHD1, PTS, PTTG1, PTTG3P, PTX3, PUF60, PUM1, PURB, PURPL, PUS7, PWP1, PXDN, PXK, PXMP2, PXT1, PYDC2, PYGB, PYGL, PYROXD1, PYROXD2,
PYURF, QKI, QPCT, QSOX1, QTRT1, QTRT2, R3HCC1L, R3HDM2, R3HDM2-DT, RAB10, RAB11A, RAB11FIP3, RAB11FIP5, RAB13, RAB14, RAB18, RAB1A, RAB23, RAB27A, RAB27B, RAB29, RAB2A, RAB31, RAB3GAP2, RAB3IP

Factor: ERCC3 (ERCC excision repair 3, TFIIH core complex helicase subunit)
